Term: serum
Species: Sus scrofa
Database: TISSUES (Jensen lab), knowledge channel; confidence from 1 to 5
Description: 1: The watery portion of an animal fluid remaining after coagulation: a (1): blood serum (2): antiserum b: whey c: a normal or pathological serous fluid (as in a blister). 2: The watery part of a plant fluid.
Identifier: BTO:0001239
Parent terms: part of hematopoietic system
Aspect: BrendaTissueOBO

Genes annotated directly (1):
- ITIH4 (inter-alpha-trypsin inhibitor heavy chain 4): confidence 4, UniProtKB-RC
